GO term: dermatan 4-sulfotransferase activity
Species: Mus musculus
Database: Gene Ontology annotations
Description: Catalysis of the reaction: n 3'-phosphoadenylyl sulfate + dermatan = n adenosine 3',5'-bisphosphate + dermatan 4'-sulfate + n H+.
Identifier: GO:0001537
Parent terms: is a dermatan sulfotransferase activity
Aspect: molecular function
Evidence codes: IDA direct assay; IEA electronic annotation; ISO sequence orthology; ISS sequence or structural similarity

Genes annotated directly (5):
- Chst11 (carbohydrate sulfotransferase 11): enables, IEA; ISO
- Chst13 (carbohydrate sulfotransferase 13): enables, IEA; ISO
- Chst14 (carbohydrate sulfotransferase 14): enables, IEA; ISO; ISS
- Chst8 (carbohydrate sulfotransferase 8): enables, IDA PMID:10988300; IDA PMID:12944377; ISO
- Chst9 (carbohydrate sulfotransferase 9): enables, IDA PMID:12944377; IEA; ISO
